1-phosphatidylinositol-3-phosphate 4-kinase activity
Candida dubliniensis CD36, Gene Ontology annotations

Catalysis of the reaction: a 1-phosphatidyl-1D-myo-inositol 3-phosphate + ATP = a 1-phosphatidyl-1D-myo-inositol 3,4-bisphosphate + ADP + H+.

Identifier: GO:0052811
Synonyms: phosphatidylinositol 3-phosphate 4-kinase activity
Parent terms: is a phosphatidylinositol kinase activity
Aspect: molecular function
Evidence codes: IEA electronic annotation

Genes annotated directly (1):
- MSS4 (1-phosphatidylinositol-4-phosphate 5-kinase): enables, IEA
